# Young adult onset (part 1 of 2)

Organism: Homo sapiens
Source: Human Phenotype Ontology gene annotations

Onset of disease at the age of between 16 and 40 years.

Genes with this phenotype in their diseases (573):
- AAAS: triple-A syndrome (OMIM:231550, 2/14)
- AAGAB: palmoplantar keratoderma, punctate type 1A (OMIM:148600, 2/3)
- AARS1: Charcot-Marie-Tooth disease axonal type 2N (OMIM:613287, 12/17)
- AARS2: leukoencephalopathy, progressive, with ovarian failure (OMIM:615889, 3/6)
- ABCA4: cone-rod dystrophy 3 (OMIM:604116, 1/12)
- ABCC8: maturity-onset diabetes of the young type 12 (OMIM:621196, 2/3)
- ABCD3: (OMIM:621446, 9/12)
- ABHD12 (abhydrolase domain containing 12, lysophospholipase): PHARC syndrome (OMIM:612674, 7/18)
- ACR: spermatogenic failure 87 (OMIM:620500, 2/2)
- ACTA1: Scapulohumeroperoneal Myopathy (OMIM:616852)
- ACTC1 (actin alpha cardiac muscle 1): hypertrophic cardiomyopathy 11 (OMIM:612098, 3/9); dilated cardiomyopathy 1R (OMIM:613424, 1/5)
- ACTG1: autosomal dominant nonsyndromic hearing loss 20 (OMIM:604717)
- ACTL7A: spermatogenic failure 86 (OMIM:620499, 3/3)
- ACTN2: dilated cardiomyopathy 1AA (OMIM:612158, 3/3)
- ADGRG2: X-linked congenital bilateral absence of vas deferens (OMIM:300985)
- AFG3L2 (AFG3 like matrix AAA peptidase subunit 2): spinocerebellar ataxia type 28 (OMIM:610246, 10/11); optic atrophy 12 (OMIM:618977, 1/11)
- AIP: growth hormone secreting pituitary adenoma 1 (OMIM:102200, 2/2)
- AK7: spermatogenic failure 27 (OMIM:617965, 2/2)
- AK9: spermatogenic failure 89 (OMIM:620705, 5/5)
- AKAP3: spermatogenic failure 82 (OMIM:620353, 2/2)
- AKT1: Cowden syndrome 6 (OMIM:615109, 1/1)
- ALDH18A1: hereditary spastic paraplegia 9A (OMIM:601162)
- ALDH5A1: succinic semialdehyde dehydrogenase deficiency (OMIM:271980, 1/14)
- ALPK3: cardiomyopathy, familial hypertrophic 27 (OMIM:618052, 1/19)
- AMACR (alpha-methylacyl-CoA racemase): alpha-methylacyl-CoA racemase deficiency (OMIM:614307, 1/1)
- ANLN: focal segmental glomerulosclerosis 8 (OMIM:616032, 3/5)
- ANO10: autosomal recessive spinocerebellar ataxia 10 (OMIM:613728, 4/8)
- ANO3: dystonia 24 (OMIM:615034, 7/8)
- ANO5: autosomal recessive limb-girdle muscular dystrophy type 2L (OMIM:611307, 5/10); Miyoshi muscular dystrophy 3 (OMIM:613319, 6/12)
- ANXA5: pregnancy loss, recurrent, susceptibility to, 3 (OMIM:614391)
- AOPEP: dystonia 31 (OMIM:619565, 3/5)
- APC: desmoid tumor (OMIM:135290, 6/8)
- APOA1: (OMIM:620657, 5/5); hypoalphalipoproteinemia, primary, 2 (OMIM:618463, 5/5)
- APPL1: maturity-onset diabetes of the young type 14 (OMIM:616511, 7/13)
- ARHGAP19: Charcot-Marie-Tooth disease type 2KK (OMIM:621466, 1/19)
- ARHGEF15: brain small vessel disease 5 with osteoporosis (OMIM:621331, 2/7)
- ARHGEF18: retinitis pigmentosa 78 (OMIM:617433, 3/3)
- ARL2BP: retinitis pigmentosa with or without situs inversus (OMIM:615434, 3/4)
- ARMC12: spermatogenic failure 90 (OMIM:620744, 3/3)
- ASTL: oocyte maturation defect 11 (OMIM:619643, 2/2)
- ATG4D: spermatogenic failure 101 (OMIM:621269, 4/4)
- ATL1: neuropathy, hereditary sensory, type 1D (OMIM:613708)
- ATL3: neuropathy, hereditary sensory, type 1F (OMIM:615632, 4/6)
- ATN1: dentatorubral-pallidoluysian atrophy (OMIM:125370, 6/18)
- ATP11A: hearing loss, autosomal dominant 84 (OMIM:619810)
- ATP13A2: Kufor-Rakeb syndrome (OMIM:606693, 2/3)
- ATP1A2: migraine, familial hemiplegic, 2 (OMIM:602481, 4/7)
- ATP1A3: dystonia 12 (OMIM:128235, 13/18)
- ATP2A2: Rhabdomyolysis 2 (OMIM:621236, 2/14)
- ATP6V0A1: neurodevelopmental disorder with epilepsy and brain atrophy (OMIM:619971, 1/5)
- ATP7B: Wilson disease (OMIM:277900, 5/15)
- ATXN10: spinocerebellar ataxia type 10 (OMIM:603516, 1/2)
- ATXN2: spinocerebellar ataxia type 2 (OMIM:183090, 2/3)
- AURKC: spermatogenic failure 5 (OMIM:243060, 2/2)
- BAG3: dilated cardiomyopathy 1HH (OMIM:613881, 9/23); Charcot-Marie-Tooth disease axonal type 2JJ (OMIM:621095, 5/7)
- BAG5: cardiomyopathy, dilated, 2F (OMIM:619747)
- BAP1: BAP1-related tumor predisposition syndrome (OMIM:614327, 4/8)
- BBS2: retinitis pigmentosa 74 (OMIM:616562, 6/9)
- BLK: maturity-onset diabetes of the young type 11 (OMIM:613375)
- BMPR2 (bone morphogenetic protein receptor type 2): pulmonary hypertension, primary, 1 (OMIM:178600, 9/9)
- BPY2: Y-linked spermatogenic failure 2 (OMIM:415000)
- BRCA2: breast-ovarian cancer, familial, susceptibility to, 2 (OMIM:612555)
- BRDT: spermatogenic failure 21 (OMIM:617644, 1/1)
- C10orf71: dilated cardiomyopathy 10Q (OMIM:621251, 2/5)
- C14orf39: spermatogenic failure 52 (OMIM:619202, 4/4)
- C19orf12: neurodegeneration with brain iron accumulation 4 (OMIM:614298, 2/24)
- CACNA1A: spinocerebellar ataxia type 6 (OMIM:183086, 1/5); migraine, familial hemiplegic, 1 (OMIM:141500, 4/12)
- CACNB4: episodic ataxia type 5 (OMIM:613855, 3/7)
- CAPN1: autosomal recessive spastic paraplegia type 76 (OMIM:616907, 11/13)
- CAPN3: muscular dystrophy, limb-girdle, autosomal dominant 4 (OMIM:618129, 19/29)
- CAPNS1: primary pulmonary hypertension 6 (OMIM:620777, 1/4)
- CASK: anemia, nonspherocytic hemolytic, due to G6PD deficiency (OMIM:300908, 1/19)
- CASQ2: catecholaminergic polymorphic ventricular tachycardia 1 (OMIM:604772, 1/4)
- CASR: autosomal dominant hypocalcemia 1 (OMIM:601198, 1/7)
- CATIP: spermatogenic failure 54 (OMIM:619379, 4/4)
- CATSPER1: spermatogenic failure 7 (OMIM:612997, 2/2)
- CATSPER2: spermatogenic failure 7 (OMIM:612997, 2/2)
- CATSPERT: spermatogenic failure 68 (OMIM:619805, 1/1)
- CAV1: partial lipodystrophy, congenital cataracts, and neurodegeneration syndrome (OMIM:606721, 1/3); pulmonary hypertension, primary, 3 (OMIM:615343, 1/7)
- CBFB: cleidocranial dysplasia 2 (OMIM:620099, 1/7)
- CC2D2A: retinitis pigmentosa 93 (OMIM:619845, 2/3)
- CCDC146: spermatogenic failure 94 (OMIM:620850, 2/2)
- CCDC34: spermatogenic failure 76 (OMIM:620084, 2/2)
- CCDC39: primary ciliary dyskinesia 14 (OMIM:613807, 1/11)
- CCDC62 (coiled-coil domain containing 62): spermatogenic failure 67 (OMIM:619803, 1/1)
- CCIN: spermatogenic failure 91 (OMIM:620838, 5/5)
- CCN2: spondyloepimetaphyseal dysplasia, Li-Shao-Li type (OMIM:621099, 4/5)
- CCND1: von Hippel-Lindau disease (OMIM:193300)
- CD164: autosomal dominant nonsyndromic hearing loss 66 (OMIM:616969)
- CDC20: oocyte maturation defect 14 (OMIM:620276, 5/5)
- CDH2: arrhythmogenic right ventricular dysplasia, familial, 14 (OMIM:618920, 2/7)
- CDY1: Y-linked spermatogenic failure 2 (OMIM:415000)
- CDY2A: Y-linked spermatogenic failure 2 (OMIM:415000)
- CEL: maturity-onset diabetes of the young type 8 (OMIM:609812)
- CEP78: cone-rod dystrophy and hearing loss 1 (OMIM:617236, 1/3)
- CFAP206: spermatogenic failure 102 (OMIM:621387, 1/1)
- CFAP251: spermatogenic failure 33 (OMIM:618152, 7/7)
- CFAP43: spermatogenic failure 19 (OMIM:617592, 3/3)
- CFAP44: spermatogenic failure 20 (OMIM:617593, 1/1)
- CFAP54: primary ciliary dyskinesia 54 (OMIM:621125, 1/2)
- CFAP57: spermatogenic failure 95 (OMIM:620917, 6/6)
- CFAP61: spermatogenic failure 84 (OMIM:620409, 12/12)
- CFI: atypical hemolytic-uremic syndrome with I factor anomaly (OMIM:612923, 2/3)
- CHD8: intellectual developmental disorder with autism and macrocephaly (OMIM:615032, 1/3)
- CHEK1: oocyte/zygote/embryo maturation arrest 21 (OMIM:620610, 7/7)
- CIB1: epidermodysplasia verruciformis, susceptibility to, 3 (OMIM:618267, 1/23)
- CLCN1: myotonia congenita, autosomal recessive (OMIM:255700)
- CLDN16: renal hypomagnesemia 3 (OMIM:248250, 5/12)
- CLN6 (CLN6 transmembrane ER protein): ceroid lipofuscinosis, neuronal, 6B (Kufs type) (OMIM:204300, 10/14)
- CMPK2: Idiopathic Basal Ganglia Calcification 10 (OMIM:621018, 1/3)
- CNTNAP2: cortical dysplasia-focal epilepsy syndrome (OMIM:610042, 1/1)
- COCH: autosomal dominant nonsyndromic hearing loss 9 (OMIM:601369)
- COL2A1: mild spondyloepiphyseal dysplasia due to COL2A1 mutation with early-onset osteoarthritis (OMIM:604864)
- COL4A1: microangiopathy and leukoencephalopathy, pontine, autosomal dominant (OMIM:618564, 2/5)
- COL6A3: dystonia 27 (OMIM:616411, 4/5)
- COQ4: Spastic Ataxia 10, Autosomal Recessive (OMIM:620666, 6/15)
- COQ8B: nephrotic syndrome, type 9 (OMIM:615573, 5/15)
- COX18: Charcot-Marie-tooth disease axonal type 2MM (OMIM:621488, 2/8)
- CPOX: hereditary coproporphyria (OMIM:121300)
- CPT2: Late-Onset Carnitine Palmitoyltransferase II Deficiency (OMIM:255110)
- CRYBA2: cataract 42 (OMIM:115900, 1/10)
- CST3: autosomal dominant adult-onset leukodystrophy without amyloid angiopathy (OMIM:621214, 5/14)
- CT55 (cancer/testis antigen 55): spermatogenic failure, X-linked, 7 (OMIM:301106, 2/2)
- CTNNA1: patterned macular dystrophy 2 (OMIM:608970, 1/9)
- CTNS: ocular cystinosis (OMIM:219750, 2/4)
- CTSF: neuronal ceroid lipofuscinosis 13 (OMIM:615362, 4/4)
- CYLC1: X-linked spermatogenic failure 8 (OMIM:301119, 2/2)
- CYLD: frontotemporal dementia and/or amyotrophic lateral sclerosis 8 (OMIM:619132, 1/10)
- CYP7B1: hereditary spastic paraplegia 5A (OMIM:270800, 6/16)
- DAB1 (DAB adaptor protein 1): spinocerebellar ataxia type 37 (OMIM:615945, 10/30)
- DAZ1: Y-linked spermatogenic failure 2 (OMIM:415000)
- DAZ2: Y-linked spermatogenic failure 2 (OMIM:415000)
- DAZ3: Y-linked spermatogenic failure 2 (OMIM:415000)
- DDX3Y: Y-linked spermatogenic failure 2 (OMIM:415000)
- DES: neurogenic scapuloperoneal syndrome Kaeser type (OMIM:181400, 8/13)
- DGUOK: autosomal recessive progressive external ophthalmoplegia with mitochondrial DNA deletions 4 (OMIM:617070, 1/6)
- DHTKD1: Charcot-Marie-Tooth disease axonal type 2Q (OMIM:615025, 6/8)
- DIABLO: autosomal dominant nonsyndromic hearing loss 64 (OMIM:614152)
- DIAPH2 (diaphanous related formin 2): premature ovarian failure 2A (OMIM:300511, 2/2)
- DIAPH3: autosomal dominant auditory neuropathy 1 (OMIM:609129)
- DNA2: mitochondrial DNA deletion syndrome with progressive myopathy (OMIM:615156, 2/4)
- DNAH1: spermatogenic failure 18 (OMIM:617576, 7/7)
- DNAH12: spermatogenic failure 100 (OMIM:621209, 12/12)
- DNAH17: spermatogenic failure 39 (OMIM:618643, 5/5)
- DNAJB2: neuronopathy, distal hereditary motor, autosomal recessive 5 (OMIM:614881, 3/3)
- DNAJB4: congenital myopathy 21 with early respiratory failure (OMIM:620326, 1/4)
- DNAJB6: autosomal dominant limb-girdle muscular dystrophy type 1D (DNAJB6) (OMIM:603511, 9/9)
- DNAJC5: ceroid lipofuscinosis, neuronal, 4 (Kufs type) (OMIM:162350, 1/1)
- DNALI1: spermatogenic failure 83 (OMIM:620354, 1/1)
- DNHD1: spermatogenic failure 65 (OMIM:619712, 8/8)
- DNMT1 (DNA methyltransferase 1): hereditary sensory neuropathy-deafness-dementia syndrome (OMIM:614116, 18/18); autosomal dominant cerebellar ataxia, deafness and narcolepsy (OMIM:604121, 2/4)
- DPY19L2: spermatogenic failure 9 (OMIM:613958, 7/7)
- DRAM2: cone-rod dystrophy 21 (OMIM:616502)
- DRC1: spermatogenic failure 80 (OMIM:620222, 2/2)
- DSC2: arrhythmogenic right ventricular dysplasia 11 (OMIM:610476, 1/7)
- DSG2: arrhythmogenic right ventricular dysplasia 10 (OMIM:610193, 2/8)
- DTNA: left ventricular noncompaction 1 (OMIM:604169, 1/1)
- DYRK1B: abdominal obesity-metabolic syndrome 3 (OMIM:615812, 5/27)
- DYSF: autosomal recessive limb-girdle muscular dystrophy type 2B (OMIM:253601, 16/17); distal myopathy with anterior tibial onset (OMIM:606768)
- EIF2AK4: pulmonary venoocclusive disease 2 (OMIM:234810, 19/24)
- EIF2B3: leukoencephalopathy with vanishing white matter 3 (OMIM:620313, 1/1)
- ELMOD3: autosomal dominant nonsyndromic deafness 81 (OMIM:619500)
- ELOVL4: spinocerebellar ataxia type 34 (OMIM:133190, 3/13)
- ELOVL5: spinocerebellar ataxia type 38 (OMIM:615957, 5/9)
- EMD: dilated cardiomyopathy 3C (OMIM:301163, 5/7)
- EPAS1: erythrocytosis, familial, 4 (OMIM:611783, 6/6)
- EPG5: neurodevelopmental disorder with parkinsonism or other movement abnormalities (OMIM:621506, 2/7)
- EPHA10: hearing loss, autosomal dominant 88 (OMIM:620283)
- ERCC6: premature ovarian failure 11 (OMIM:616946, 6/6)
- ERLIN2: spastic paraplegia 18a, autosomal dominant (OMIM:620512, 4/5)
- ESPN (espin): autosomal dominant nonsyndromic deafness 91 (OMIM:621556, 2/4)
- EXTL3: immunoskeletal dysplasia with neurodevelopmental abnormalities (OMIM:617425, 2/9)
- F2: Habitual Abortions (OMIM:614390)
- F5: Habitual Abortions (OMIM:614389)
- F8: X-Linked Thrombophilia due to Factor VIII Defect (OMIM:301071, 5/7)
- FANCM: spermatogenic failure 28 (OMIM:618086, 3/3)
- FARS2 (phenylalanyl-tRNA synthetase 2, mitochondrial): hereditary spastic paraplegia 77 (OMIM:617046, 3/4)
- FASTKD5 (FASTK mitochondrial RNA regulator 5): (OMIM:621431, 1/3)
- FBLN5: macular degeneration, age-related, 3 (OMIM:608895, 5/18)
- FBN1: ectopia lentis 1, isolated, autosomal dominant (OMIM:129600, 1/4)
- FBXO43: spermatogenic failure 64 (OMIM:619696, 2/2)
- FDPS: porokeratosis 9, multiple types (OMIM:616631, 1/4)
- FHL1: X-linked myopathy with postural muscle atrophy (OMIM:300696, 9/9); X-Linked Scapuloperoneal Muscular Dystrophy (OMIM:300695, 12/14)
- FKBP6: spermatogenic failure 77 (OMIM:620103, 6/6)
- FKTN: dilated cardiomyopathy 1X (OMIM:611615, 3/6)
- FLNC: distal myopathy with posterior leg and anterior hand involvement (OMIM:614065); hypertrophic cardiomyopathy 26 (OMIM:617047, 12/28)
- FN1: glomerulopathy with fibronectin deposits 2 (OMIM:601894)
- FOXC1: anterior segment dysgenesis 3 (OMIM:601631, 1/4)
- FOXL1: otosclerosis 11 (OMIM:620576, 6/8)
- FSHB: hypogonadotropic hypogonadism 24 without anosmia (OMIM:229070, 1/1)
- FSIP2: spermatogenic failure 34 (OMIM:618153, 4/4)
- G6PD: anemia, nonspherocytic hemolytic, due to G6PD deficiency (OMIM:300908, 1/19)
- GAA: Pompe disease, late-onset (OMIM:621314, 6/10); glycogen storage disease II (OMIM:232300, 1/1)
- GABRA3: epilepsy, X-linked 2, with or without impaired intellectual development and dysmorphic features (OMIM:301091, 3/14)
- GALC: Krabbe disease (OMIM:245200, 1/30)
- GANAB: polycystic kidney disease 3 with or without polycystic liver disease (OMIM:600666, 2/20)
- GARS1: Charcot-Marie-Tooth disease type 2D (OMIM:601472); neuronopathy, distal hereditary motor, type 5A (OMIM:600794)
- GBF1 (golgi brefeldin A resistant guanine nucleotide exchange factor 1): Charcot-Marie-Tooth Disease, axonal, type 2GG (OMIM:606483, 2/7)
- GCK: hyperinsulinemic hypoglycemia, familial, 3 (OMIM:602485, 1/5)
- GCNA: spermatogenic failure, X-linked, 4 (OMIM:301077, 7/7)
- GDF9: premature ovarian failure 14 (OMIM:618014, 1/1)
- GGCX (gamma-glutamyl carboxylase): body skin hyperlaxity due to vitamin K-dependent coagulation factor deficiency (OMIM:610842, 2/2)
- GGN: spermatogenic failure 69 (OMIM:619826, 2/2)
- GIPC1: oculopharyngodistal myopathy 2 (OMIM:618940)
- GJC2: lymphatic malformation 3 (OMIM:613480, 3/28)
- GNB4: Charcot-Marie-Tooth disease dominant intermediate F (OMIM:615185, 2/7)
- GNPTAB: mucolipidosis type III, alpha/beta (OMIM:252600, 1/1)
- GUK1: mitochondrial DNA depletion syndrome-21 (OMIM:621071, 1/4)
- GYG1: polyglucosan body myopathy type 2 (OMIM:616199, 2/7)
- HAMP: hemochromatosis type 2B (OMIM:613313, 2/2)
- HAVCR2: subcutaneous panniculitis-like T-cell lymphoma (OMIM:618398, 4/16)
- HCN4: sick sinus syndrome 2, autosomal dominant (OMIM:163800, 1/1)
- HFM1: premature ovarian failure 9 (OMIM:615724, 3/3)
- HINT1: Gamstorp-Wohlfart syndrome (OMIM:137200, 2/50)
- HJV: hemochromatosis type 2A (OMIM:602390)
- HK1: retinitis pigmentosa 79 (OMIM:617460, 6/8)
- HKDC1: retinitis pigmentosa 92 (OMIM:619614, 1/2)
- HNF1B: renal cysts and diabetes syndrome (OMIM:137920)
- HNRNPA1: inclusion body myopathy with early-onset Paget disease with or without frontotemporal dementia 3 (OMIM:615424, 2/5)
- HNRNPA2B1: oculopharyngeal muscular dystrophy 2 (OMIM:620460, 2/7)
- HPRT1: Lesch-Nyhan syndrome (OMIM:300322, 2/23)
- HSFY1: Y-linked spermatogenic failure 2 (OMIM:415000)
- HSPB3: neuronopathy, distal hereditary motor, type 2C (OMIM:613376, 2/2)
- HSPB8: Charcot-Marie-Tooth disease axonal type 2L (OMIM:608673); myopathy, myofibrillar, 13, with rimmed vacuoles (OMIM:621078, 6/15)
- ICOS: immunodeficiency, common variable, 1 (OMIM:607594, 3/5)
- IDH3G: retinitis pigmentosa 99 (OMIM:301148, 5/5)
- IDS: mucopolysaccharidosis type 2 (OMIM:309900, 1/1)
- IFIH1: Singleton-Merten syndrome 1 (OMIM:182250, 1/11)
- IFT140 (intraflagellar transport 140): retinitis pigmentosa 80 (OMIM:617781, 4/8); polycystic kidney disease 9 (OMIM:621164, 10/56)
- IFT74: spermatogenic failure 58 (OMIM:619585, 2/2)
- IKZF1 (IKAROS family zinc finger 1): pancytopenia due to IKZF1 mutations (OMIM:616873, 6/19)
- IKZF2: immunodysregulation with variable immunodeficiency and autoimmunity (OMIM:621233, 3/4)
- IL27RA: Immunodeficiency 134 (Epstein-Barr virus-specific) (OMIM:621405, 1/3)
- IL36RN: psoriasis 14, pustular (OMIM:614204, 3/14)
- IMPG2: vitelliform macular dystrophy 5 (OMIM:616152, 1/8)
- INF2: Charcot-Marie-Tooth disease dominant intermediate E (OMIM:614455, 7/12)
- INSR (insulin receptor): hyperinsulinism due to INSR deficiency (OMIM:609968, 3/10)
- IQCN: spermatogenic failure 78 (OMIM:620170, 2/2)
- IRF4: immunodeficiency 131 (OMIM:621097, 1/1)
- ITM2B: retinal dystrophy with inner retinal dysfunction and ganglion cell anomalies (OMIM:616079, 6/9)
- ITPR1: spinocerebellar ataxia type 15/16 (OMIM:606658, 3/9)
- ITPR3 (inositol 1,4,5-trisphosphate receptor type 3): Charcot-Marie-Tooth disease, demyelinating, type 1J (OMIM:620111, 2/3); immunodeficiency 133 (OMIM:621254, 1/2)
- JAG2: muscular dystrophy, limb-girdle, autosomal recessive 27 (OMIM:619566, 3/12)
- JPH2: hypertrophic cardiomyopathy 17 (OMIM:613873, 3/3)
- KASH5: Primary Ovarian Insufficiency 22 (OMIM:620548, 2/2); spermatogenic failure 88 (OMIM:620547, 2/2)
- KCNC3: spinocerebellar ataxia type 13 (OMIM:605259)
- KCND3: Brugada syndrome 9 (OMIM:616399, 1/2); spinocerebellar ataxia type 19/22 (OMIM:607346, 10/21)
- KCNJ18: thyrotoxic periodic paralysis, susceptibility to, 2 (OMIM:613239, 7/8)
- KCNK3: pulmonary hypertension, primary, 4 (OMIM:615344, 5/7)
- KCNQ1: atrial fibrillation, familial, 3 (OMIM:607554, 5/7)
- KCNU1: spermatogenic failure 79 (OMIM:620196, 1/1)
- KDM5D: Y-linked spermatogenic failure 2 (OMIM:415000)
- KIF1A: hereditary spastic paraplegia 30B (OMIM:620607, 4/7)
- KIF5A: amyotrophic lateral sclerosis, susceptibility to, 25 (OMIM:617921, 1/12)
- KLHL24: cardiomyopathy, familial hypertrophic, 29, with polyglucosan bodies (OMIM:620236, 5/5)
- KLHL3: pseudohypoaldosteronism type 2D (OMIM:614495)
- KLHL7: retinitis pigmentosa 42 (OMIM:612943, 4/5)
- KNG1: angioedema, hereditary, 6 (OMIM:619363, 4/6)
- KPNA7: oocyte/zygote/embryo maturation arrest 17 (OMIM:620319, 10/10)
- LAMA4 (laminin subunit alpha 4): dilated cardiomyopathy 1JJ (OMIM:615235, 1/3)
- LAMB1: adult-onset leukoencephalopathy without lacunae (OMIM:621424, 3/11)
- LGI1: epilepsy, familial temporal lobe, 1 (OMIM:600512, 7/12)
- LIPE: LIPE-related familial partial lipodystrophy (OMIM:615980, 3/3)
- LMF1: lipase deficiency, combined (OMIM:246650, 1/1)
- LMNA: Emery-Dreifuss muscular dystrophy 2, autosomal dominant (OMIM:181350, 1/40); familial partial lipodystrophy, Dunnigan type (OMIM:151660, 2/9); dilated cardiomyopathy 1A (OMIM:115200, 20/40)
- LMX1B: Salcedo Syndrome (OMIM:256020, 6/11)
- LOX: aortic aneurysm, familial thoracic 10 (OMIM:617168, 4/10)
- LPL: familial lipoprotein lipase deficiency (OMIM:238600, 1/1)
- LRP12: oculopharyngodistal myopathy 1 (OMIM:164310, 1/3)
- LRRC23: spermatogenic failure 92 (OMIM:620848, 3/3)
- LYST: Chediak-Higashi syndrome (OMIM:214500, 4/9)
- LYZ: hereditary systemic amyloidosis 5 (OMIM:620658, 3/3)
- MAFA: Islet Cell Adenomatosis (OMIM:147630, 10/24)
- MAFB: multicentric carpo-tarsal osteolysis with or without nephropathy (OMIM:166300, 1/9)
- MAGT1: X-linked immunodeficiency with magnesium defect, Epstein-Barr virus infection and neoplasia (OMIM:300853, 1/2)
- MAK: retinitis pigmentosa 62 (OMIM:614181, 6/8)
- MANF: diabetes, deafness, developmental delay, and short stature syndrome (OMIM:620651, 1/2)
- MAP1B: hearing loss, autosomal dominant 83 (OMIM:619808, 5/7)
- MAPKAPK3: patterned macular dystrophy 3 (OMIM:617111)
- MAPKBP1: nephronophthisis 20 (OMIM:617271)
- MAPT: progressive supranuclear palsy-parkinsonism syndrome (OMIM:260540)
- MARCHF6 (membrane associated ring-CH-type finger 6): familial adult myoclonic epilepsy 3 (OMIM:613608, 7/10)
- MARS2: spastic ataxia 3 (OMIM:611390, 19/54)
- MATR3 (matrin 3): amyotrophic lateral sclerosis type 21 (OMIM:606070, 2/12)
- MBD4: tumor predisposition syndrome 2 (OMIM:619975, 7/10)
- MCAT: optic atrophy 15 (OMIM:620583, 1/1)
- MCM6: Lactose Intolerance, Adult Type (OMIM:223100)
- MECR: Optic Atrophy 16 (OMIM:620629, 1/2)
- MEFV (MEFV innate immunity regulator, pyrin): autosomal recessive familial Mediterranean fever (OMIM:249100)
- MEI1: hydatidiform mole, recurrent, 3 (OMIM:618431, 2/2)
- MEIOB: premature ovarian failure 23 (OMIM:620686, 5/5); spermatogenic failure 22 (OMIM:617706, 4/4)

Identifier: HP:0011462
Parent terms: is a Adult onset
Child terms with annotated genes: Early young adult onset (73); Intermediate young adult onset (22); Late young adult onset (46)
